ZNF260 (zinc finger protein 260)
Homo sapiens, ChEA3 tissue library, heart

Content: genes co-expressed with the factor in samples of this tissue

Co-expressed genes (300):
SPAST CEP295 MRE11 NPAT ZNF320 ZNF100 ZNF544 CEP135 ZNF486 POC1B RBMXL1 BRCA2 ZNF440 MMS22L COMMD2 TMEM68 DCAF16 ZNF826P ACAP2 GTF2H2 DMXL2 MIER3 ASB7 THAP5 BRAF
ATR ECT2 CEP76 ALG11 POLQ ZNF493 WAPL KRAS GMPS TMTC4 FNTA USPL1 TAF1 ZNF83 ATM UGGT2 ZSCAN12 SANBR ZNF724 ZNF677 SMAD5 NDC80 WDR12 INIP ZMYM4
VIRMA SMU1 ZNF28 ZFP82 THADA CILK1 DNAL1 ZNF33B TASOR PRPSAP2 ERCC4 MCF2L2 ZNF765 ETNK1 DCUN1D4 ZNF107 GOLGA2P5 ZBTB40 ZNF614 TSNAX EED NME6 ZNF439 ZNF566 ZNF652
NBPF20 PRP4K ZNF551 RLF SLC36A4 ZNF627 FEM1B ANGEL2 ZNF737 PRKD3 RFC4 TRIQK SMARCAD1 PIAS2 NEIL3 MIB1 ZNF583 ZNF443 ZNF678 CEP41 ZNF254 HAUS6 ADAT1 LRP6 CCNT2
U2SURP TYW5 MIS18BP1 EFCAB11 FAM111A PMS1 WDR11 ZNF138 CCDC88A NT5DC3 ZNF12 ZNF286A USP33 PURB ZNF253 HERPUD2 RP11-484L7.2 LARS1 ZNF836 ANKRD36B ZMYM1 ZFP62 POU2F1 TTI2 EIF4B
N4BP2 NRDE2 AASDH ZNF780A TTC19 NUDT21 CEP162 DSTYK ZNF644 MYSM1 ZNF14 ZNF585A ZNF33A PDS5B RSF1 ATF2 PANK3 RFX3 ZNF681 ESCO1 ZNF420 IPO9 ZNF850 ZFP14 CEP290
ZNF43 SMAD2 ZNF785 PIK3C3 ZFP64 MAGI3 ZNF721 ADAM17 ZNF480 PAAF1 ZNF594 ZNF451 ZNF426 ZNF606 ERCC6L2 ZNF510 AP1G1 ZBTB33 MTBP ZNF146 ZNF616 VTI1A SF3B1 FAM161A RAD54B
ZNF268 THUMPD1 ZNF214 USP1 RPAP2 ICE2 DAB1 CAPRIN1 MBTD1 EPB41L4A ELMOD2 ACVR2A NAV3 SUZ12 WDR35 BAG4 IREB2 ZNF844 NRIP1 TMF1 RBM26 ZBTB1 ZNF776 ARL5B CD2AP
RBAK ZNF84 REL KRABD5 SGK3 PLEKHH2 ZNF354C MCM9 ST7L ZNF749 ZRANB3 MAPK8 WRN MOCS3 RALGPS2 ZNF141 CAMSAP1 MPHOSPH9 NSD3 SS18L1 DCDC1 ZNF519 DICER1 ZNF345 HLTF
CCDC138 ZNF518B CNTLN SIKE1 SELENOI RP11-726G1.1 ZSCAN29 INTS2 GADL1 FAM135A EDRF1 GXYLT1 BOD1L1 DDX46 LTN1 ZNF184 NUDT12 CNOT10 NFATC2IP ZNF525 COLEC12 HEATR5A E2F5 UBXN7 DENND4C
BIRC6 ABRAXAS1 USP6NL PARP16 LCORL SDCCAG8 DUSP19 SLC35E3 TIA1 GSTCD TBC1D32 SGO2 ZNF197 MMP16 TP53BP2 ZBTB10 SP4 PUS7L ARHGEF39 ARID2 TOPBP1 KIAA1143 TMPO NOTCH2NLA GPATCH2
CNTN1 C12orf76 THAP9 STXBP4 RRP8 KIAA1586 ZNF708 RP11-313J2.1 THAP12 TCF12 EYS DHX57 VMA21 SMC6 DCLRE1A ANKRD26 SEC14L6 GPRASP3 THOC1 PSMD12 MRPL42 FZD3 CEP57 SASS6 ZBTB6
